Organism: Homo sapiens
Source: Enrichr library Rummagene signatures
Set type: gene sets mined from supplementary tables of open-access papers
Resource: https://rummagene.com/

Labelled down (203):
ABCA1, ABCG1, AHRR, AIF1, AKAP11, ANPEP, ANXA7, AP1S2, ARHGEF10L, ARL4C, ATP2B1, BCL3, C1QA, C1QB, C1QC, CAMK1D, CCL2, CD14, CD163, CD209, CD302, CD4, CD44, CD47, CD74,
CDA, CEBPD, CIITA, CKAP4, CLEC10A, CLEC5A, CLEC7A, CLMN, CMKLR1, COTL1, CREB5, CRIM1, CSF1R, CSF2RB, CTSL, CTSV, CYP1B1, DAZAP2, DDX21, DEGS1, DENND5A, DLG4, DNMT1, DOCK2, DUSP1,
DYNLT1, EGR1, EPB41L3, EPSTI1, EREG, ETS2, ETV6, FAM110A, FCGR2A, FCGR3A, FCGR3B, FCGRT, FGL2, FMNL1, FNBP1, FOS, FOSB, FPR2, FPR3, FUCA1, G0S2, GAA, GALC, GIMAP4, GLUL,
GPR155, GPR183, GPR65, GSAP, HCK, HLA-DRA, HLA-DRB1, HLA-DRB3, HLA-DRB4, HLA-DRB5, HNMT, HSP90B1, HSP90B2P, IDO1, IER2, IFNAR2, IFNGR1, IGFLR1, IGSF6, IL10RA, IL13RA1, IL16, IL18BP, IL1R2, INPP5D,
IRF2BP2, ITGAL, JUNB, KCNE3, KCTD12, KLF4, LAIR1, LAIR2, LILRA1, LILRA2, LILRA3, LILRA4, LILRA6, LILRB1, LILRB2, LILRB5, LPCAT2, LST1, LYN, LYZ, MAFB, MARCKS, MBD2, MCL1, ME1,
MFSD1, MNDA, MPEG1, MRC1, MS4A6A, MS4A6E, MT1X, MT2A, NAMPT, NFAM1, NFIC, NR4A2, OLR1, PDIA3, PDIA4, PIK3R1, PLAU, PLAUR, PNRC1, PPIF, PPP3CA, PREX1, PRNP, PSIP1, PTAFR,
PTGER2, PTMA, PTP4A2, PTPRC, PYCARD, PYGL, PYHIN1, RAB31, RCC2, REEP4, RGL1, RGS2, RHOG, RHOU, RNASE1, S100A8, S100A9, SAMSN1, SASH1, SCPEP1, SECTM1, SERPINA1, SESN3, SLAMF8, SLC2A14,
SLC2A3, SLC43A2, SLC7A11, SLC8A1, SLCO3A1, SMAP2, SOCS3, SORL1, SPINT2, SPRED1, ST8SIA4, STAB1, TBL1X, TBL1Y, TCF4, TGFBI, THEMIS2, TLE4, TLR2, TLR8, TMEM51, TMSB4X, TMTC2, TNFSF13B, VPS37C,
WAS, ZFP36, ZMAT1

Gene list: PMC9986822-EMBR-24-e56310-s013.xlsx-Down In ALL-Dataset EV2 Transcripts Commonly Down-Regulated In LGCs FBGCs And Osteoclasts
Study: PMC9986822
